# Lamina_propria

Organism: Homo sapiens
Source: Enrichr library Jensen TISSUES
Set type: genes or proteins expressed in a tissue or cell type
Resource: http://tissues.jensenlab.org/

Genes (50):
CCL25 KIT FOXP3 TLR4 CD44 CCR9 IL10 TOR1A IL1B MADCAM1 IL18 CD79A IL23A IL17A ICAM1 JCHAIN ITGAE IFNG RAG2 VIP TLR2 CX3CR1 IL5 IL13 CD40LG
IL15 IL17F CD68 UCHL1 ACKR2 TGM2 CXCL8 TBX21 ITGAX TAC1 CD4 PIGR CD5 IL2 CD2 ITGAM CD8A IL6 NOD2 IL4 CD86 SELL TGFB1 RAG1 TNF
